# MLXIPL (MLX interacting protein like)

Organism: Homo sapiens
Source: ChEA3 tissue library, osteoblast
Content: genes co-expressed with the factor in samples of this tissue

Co-expressed genes (300):
ECRG4, NANOS1, ALDH3A2, FGF9, NPNT, IGFBP5, ADCY2, OR10D1P, ST6GALNAC2, SLC2A12, RSPO2, FRMD4B, TNXB, ZNF704, VWA5A, FGF7, OMD, GMNC, FOXP2, PLCE1, RP11-96C23.11, MEGF9, CPA1, TLL2, JAKMIP3,
HLF, CHRD, TFAMP1, FMOD, FXYD1, COL14A1, ACSBG2, LGR5, BMS1P3, SLC47A1, SNX21, CYBRD1, CAMK1D, TMOD3, OLFML2A, ZNF664, SLC47A2, DOK6, HDAC4, RAET1E, PRDM6, ANO2, TGM5, PTH1R, PAX1,
CHPT1, RCAN2, GPR20, FOXC1, GPC3, ZNF503, RP5-1092L12.2, COQ8B, NEO1, C11orf87, PCARE, LRRN4CL, ZMAT1, GPR78, CEP68, RP11-310H4.6, THEM5, ANK2, SLC1A7, GNAL, RP11-73B2.6, COL4A3, ABCA3, CTA-313A17.5, TSPAN11,
SGK2, FLRT3, MYCN, CCNI, CDC50B, LEPR, HMCN1, SLC5A9, KIF28P, ALDH3A1, PROSER2, INSRR, OBP2A, SULF2, PLPP3, TUBBP6, SLC35G1, PDZD4, DCST2, STRCP1, MAN1C1, RHPN1, GHR, KCNIP1, FAM90A24,
EYA4, TMEM184A, SETBP1, PRSS42P, PRTN3, CPAMD8, MBP, FXYD4, MYLIP, AHCYL2, CCT7P1, CYYR1, ZC3H12B, CNTNAP2, DCN, RALGPS1, OLFML1, CPZ, TNP1, SYBU, CHD5, AMACR, KRT87P, MID1, EIF2AP4,
BTC, MKX, KAZN, FAM13C, MTNR1B, FGF18, THRB, KCND3, TIMP2, AC068724.1, AUTS2, LGI1, ITGBL1, IGF1R, RCBTB2, TTC9, CCPG1, FGF17, INS-IGF2, IGF1, KLHL13, GPR37, DIRAS2, PEBP4, INSYN1,
RBMS1, MROH8, ENTPD8, GALNT1, SERPINI1, SAMD5, CYP26B1, LRRC56, OR8A1, ALCAM, SESTD1, TNRC6C, ARHGAP21, ABCC2, NAB1, RP11-212D19.5, SLC23A2, TMEM50A, EPX, ZNF204P, GUCY1B1, PRSS51, USP25, ROBO2, TOX,
ITIH5, IL15, KLF4, SLC23A3, MDFIC, ZNF521, PALMD, FLRT2, XAGE2, LY75, RAMP3, RP1-37N7.6, ZDHHC14, ZNF302, PANX3, FAM110B, RP11-45H22.2, SEMA3B, SCML2P2, OR9N1P, TRABD2B, EGFL6, RP11-266L9.6, ZIC4, OVGP1,
RASGEF1A, ECM2, RP11-719C20.1, RP11-146E23.2, PTN, MDGA1, CYP4X1, AC132008.1, RP4-816N1.8, MN1, TSPAN3, RDH10, CCDC160, ACOT12, FAM8A1, RP11-132A1.6, SLC12A1, SIK2, PVALB, MYLK4, TNS4, KRT86, CPO, MPPE1, MYO5B,
PDZD7, SEMA5B, S100P, UROC1, DRC3, VN1R110P, LAMP5, CACNG4, ZMAT3, MFAP4, RP11-281O15.2, ZNF347, FBXL7, MR1, SLC38A4, MTCO1P27, TRAM1, TOB1, TMOD2, JPH3, TMEM170B, CNR1, CFAP70, FAM90A2P, RASSF2,
LMBRD1, KLF3, C3orf22, SAP30L, XPNPEP2, PDIA2, FAM90A10, PODN, RFX2, CHRNA6, C6orf89, GUCY1A1, C1QTNF3, SLITRK6, OCLN, SPTLC3, OR8G2P, LAYN, LAMB2, PLEKHS1, CYP2U1, FAT4, PDCD4, MYL3, EPHX1,
PGAP1, KLHDC9, PER3, GAB1, PIEZO2, AMZ2P1, CELF6, GS1-388B5.1, Z95704.3, PCDHB13, CTC-461H2.2, CYP46A4P, GS1-541M1.2, OR8D1, RP11-775E10.1, RP11-89C3.2, GLIS2, HIGD1AP11, SEC22C, RPLP0P1, SLC30A4, RP11-222O23.1, COL21A1, OR8Q1P, GSTM2
